Organism: Rattus norvegicus
Source: Gene Ontology annotations
Aspect: biological process
Evidence codes: IBA biological aspect of ancestor; IDA direct assay; IEA electronic annotation; ISO sequence orthology

Genes annotated directly (4):
- Atp7a (ATPase copper transporting alpha): acts upstream of or within, ISO
- Comt (catechol-O-methyltransferase): acts upstream of or within, ISO | involved in, IEA
- Ddc (dopa decarboxylase): involved in, IBA
- Sult1a1 (sulfotransferase family 1A member 1): involved in, IDA PMID:6959650

Further genes annotated to more specific terms (41):
Th, Pnmt, Slc6a3, Npr1, Cyp2d4, Dao, Tgfb2, Mdga1, Maoa, Drd2, Crhr2, Sncaip, Spr, Myo5a, Slitrk1, Epas1, Nr4a2, Rnf180, Slc1a1, Akr1b1, Kl, Gch1, Ly6e, Gnat2, Grin2a,
Snca, Gata3, Sncb, Hand2, Ndufs4, Insm1, Ednra, Hprt1, Tomt, Dbh, Gpr37, Aldh2, Rtl4, Prkn, Agtr1a, Agtr2

GO term: catecholamine metabolic process
The chemical reactions and pathways involving any of a group of physiologically important biogenic amines that possess a catechol (3,4-dihydroxyphenyl) nucleus and are derivatives of 3,4-dihydroxyphenylethylamine.
Identifier: GO:0006584
Synonyms: catecholamine metabolism
Parent terms: is a biogenic amine metabolic process; is a catechol-containing compound metabolic process
Child terms with annotated genes: epinephrine metabolic process (3); norepinephrine metabolic process (18); dopamine metabolic process (32); catecholamine biosynthetic process (21); catecholamine catabolic process (7)
